Organism: Homo sapiens
Source: ChEA3 tissue library, other lower GI
Content: genes co-expressed with the factor in samples of this tissue

Co-expressed genes (300):
C10orf88, TTC32, FCF1P2, PAIP1P1, ZNF354A, NAA50, SINHCAF, IKZF5, AC008746.5, CDC42, RP11-110I1.5, SPMIP3, RP4-800G7.3, AL022345.7, AC005336.4, AC069282.6, VN1R83P, RP3-468K18.6, PAQR3, SLC68A2P, USP9YP21, TEX30, RP11-488L18.4, OCLM, EIF4E3,
ALG6, RP11-397J20.1, MIS12, RNFT1, KCTD8, RP11-603J24.9, IMPG1, AUH, SPCS3, CTD-2331H12.5, RAB5A, CTD-2062F14.2, PRPS1P2, RP11-536L3.4, TRIM60P18, MICU2, EIF4EP1, OSTCP1, ELOCP19, CTC-493P15.2, CH17-258A22.4, GMFB, TRAM1, CAPZA2, NXT2,
LYSMD3, PTGES3P1, ZNF816-ZNF321P, STAM2, PIK3R1, RRM2P3, SPDYA, DNAJC21, DDX6, CH507-9B2.9, ZNF670, ANGPTL5, ING3, INTS13, TGDS, UBE2K, FASTKD3, PP2D1, MTND5P1, TBC1D15, UFM1, CTD-2024I7.1, LRRC39, DENR, RBM45,
ELK4, GPR27, RP13-210D15.8, SOCS5P4, RP11-1267H10.2, DNAAF2, RANBP6, EIF1AX, TRMT13, MTATP6P26, VPS26A, RBBP8, RP11-326C3.16, ZFAND6, ETNK1, SPPL2A, EMC2, RPL31P52, RP11-155G14.5, MTND4P23, PIGA, MTND6P21, PHEX, ACTR2, TAF13,
HSPE1-MOB4, CALM2P2, PPTC7, CHORDC1, DCD, AC008914.1, CLDN12, PYROXD1, RP11-458F8.1, FAM76B, FOXD4L5, BBS10, GTF2H2C_2, C2orf69, RP11-562I5.1, KLRF2, ENPP5, RP11-517P14.7, ZMPSTE24, VCPKMT, CCDC117, SLC33A1, ADSS2, UBXN4, CARNMT1,
CTAGE7P, CCNYL2, RP11-632C17__A.1, RP11-562I5.2, RP11-724O16.1, NOXRED1, AC011290.5, FCER1A, SOCS4, RP11-242D8.2, TRA2A, RP11-49I11.3, UHMK1, BMS1P16, RP11-463D19.2, CHUK, YWHAZ, RP11-814E24.3, BCAS2, ZBTB6, SLC19A2, RP11-526D8.11, RP11-258C19.4, PURB, IGIP,
TRUB1, FCF1P8, RP11-82K18.2, RAD23B, ZDHHC13, RP11-295H24.3, LIG4, FMR1, RP1-39G22.4, PAX6, CTD-2561J22.2, ARL13A, GPR174, SCOC, PLPP6, AC079753.4, RP11-255H23.5, MOB1B, LARP4, TAS2R20, ZKSCAN8P1, CATSPERE, TMEM167A, FAM199X, ZNF878,
SNX16, RP11-365F18.6, POLR2KP1, LRIT3, STYK1, NDFIP1, SYNCRIP, SNRNP48, TLCD4-RWDD3, TMED10, SYPL1, BORA, CTD-2623N2.3, GLCCI1, CTD-2124B8.2, AC087350.1, RP11-686D22.10, RFXAP, RP11-411B10.8, PRDM10, MTERF3, DEPDC1B, CCNJ, AP000295.9, DYNLT2,
GOLGA8J, MSANTD2, STXBP3, HIGD1A, CTA-246H3.11, INSIG2, RP11-521C10.1, MTND5P28, VN1R81P, ID4, RP11-350E12.4, SEPTIN14, CLK1, CLCN4, LEPR, CMPK1, DNAJB9, SETP17, RIMOC1, CAPZA1, MTND4P26, UBE2D1, TAS2R6P, ERVFRD-3, LRRC70,
HNRNPA3, UBE2W, YOD1, CHAC2, CYYR1, OMA1, RP11-585F1.6, JPH1, COX6CP1, SLC38A2, ARF6, ARPP19, PPP1CB, PCNP, TAF5, ORMDL1, TMEM165, SMIM17, PRKAA1, RANBP3L, IPO7, ITM2B, GNAI1, GMCL1, NUFIP2,
BNIP3P11, AACSP1, RP4-785G19.2, HNRNPH3, RP11-730B22.1, CEPT1, YWHAZP4, DCAF17, LIPI, RP3-382I10.7, TDRD6, CDC7, DSTNP2, B3GNT2, KLHDC1, SLC35A1, RP11-474D14.2, RP11-64D22.1, ZNF92, ADAM10, CTD-2248H3.1, MTMR7, EXOC8, RIPPLY2, BAG4,
FAM3C, DYNLT3, CDC50A, RP11-349G13.3, ESM1, UFL1, TAF1A, TRAK2, ETAA1, AL592183.1, SAR1A, FCHO2, PSMC6, ZNF569, MFAP3L, RP11-573M3.3, RP1-7G5.5, FNBP1L, PPP6C, ZNF326, NAPB, CCDC126, C5orf24, STK26, GTF2A1

Transcription factor: ZNF165 (zinc finger protein 165)
